Set: c-fiber
Species: Homo sapiens
Database: Harmonizome dataset COMPARTMENTS Text-mining Protein Localization Evidence Scores
Description: The axon of a dorsal root ganglion cell that are responsive to pain and temperature. C-fibers are small in diameter (0.2-1.5 um) and unmyelinated. (Gene Ontology, GO_0044299)
Set type: cellular component
Association: protein-cellular component associations from automated text-mining of biomedical literature
Measurement: association by text-mining

Genes (152):
TAC1, TRPV1, CALCA, KNG1, NPS, TRPA1, TACR1, TACR2, RARS1, TRPC7, P2RX3, EIF4G2, SCN10A, OPRM1, NGF, ALLC, GAL, MRGPRD, FOS, TRPM8, SCN8A, HTR3A, MME, FBXO17, SARS1,
PNOC, SCN9A, PHGDH, SCN3A, GDNF, CNR1, TRPV2, F2RL1, VIP, DRGX, HRH1, HRH3, ARTN, ADORA1, HTR1A, PDYN, SST, NPY, CCK, BDKRB1, U2SURP, OPRL1, FSCN1, GSE1, SALL4,
P2RX2, BDNF, GRM1, ATF3, SCG2, LEP, ACE, RAMP1, GALR2, SEMA3A, HCN2, GALR1, CASK, GRIK1, TRPV4, UBE4A, HCN1, IL1B, AMH, ANK1, HCN3, CCKBR, DEGS2, CHRNA4, UBD,
ACRV1, ACSM2A, GRP, HCN4, NRG1, BCS1L, POMC, TRPV3, PTGDS, PTGS2, TRIM37, TNF, STOML3, CALCRL, LAP3, EIF2AK3, EPHB1, TACR3, KCNA4, KCNMA1, CUTA, GABBR1, AIF1, CAPNS1, CST7,
ACP4, CCKAR, RPIA, GRIN2D, NTF3, MON1A, LCA10, TRPC1, TH, GAD1, GAP43, ACP3, FGF12, PTGIR, CXCL8, PDE5A, PENK, MSTO1, FOSB, CPZ, GRPR, NRTN, NTF4, GRM5, NNAT,
KCNQ2, AGAP2, GDF5, BDKRB2, SLC17A6, PSENEN, GRIA1, CRH, GRM4, TRPC3, P2RY1, PLCB3, ENPP2, PYY, ALB, CHRM4, TRPC5, SAA1, JMJD6, NTS, PTH2, JUN, INS, P2RX4, DPP10,
KCNK10, CMKLR1
